positive regulation of striated muscle tissue development
Rattus norvegicus, Gene Ontology annotations

Any process that activates or increases the frequency, rate or extent of striated muscle development.

Identifier: GO:0045844
Synonyms: up regulation of striated muscle development; up-regulation of striated muscle development; upregulation of striated muscle development
Parent terms: is a regulation of striated muscle tissue development; is a positive regulation of muscle organ development; is a positive regulation of muscle tissue development
Regulates: positively regulates striated muscle tissue development
Child terms with annotated genes: positive regulation of skeletal muscle tissue development (21); positive regulation of cardiac muscle tissue development (2)
Aspect: biological process
Evidence codes: ISO sequence orthology

Genes annotated directly (2):
- Gja1 (gap junction protein, alpha 1): acts upstream of or within, ISO
- Mrtfb (myocardin related transcription factor B): involved in, ISO

Further genes annotated to more specific terms (23):
Actn3, Adrb2, Bcl2, Cdon, Creb1, Ctnnb1, Dll1, Erbb3, Hmgcr, Igf2, Lmod3, Mef2c, Mir214, Mtm1, Myf5, Myf6, Myod1, Myog, Prkaa1, Rps6kb1, Shh, Shox2, Wnt3a
